# SUP-M2

Organism: Homo sapiens
Source: Harmonizome dataset COSMIC Cell Line Gene Mutation Profiles
Set type: cell line
Association: gene-cell line associations by mutation of gene in cell line
Measurement: gene mutation by data aggregation

Human anaplastic large cell lymphoma (ALCL) cell line; derived from the cerebrospinal fluid of a 5-year-old girl with refractory malignant histiocytosis. (BRENDA Tissue and Enzyme Source Ontology, BTO_0004775)

Genes (320):
ABCA8, ABCB1, ACTR1B, ADAM29, ADAMTSL3, ADAMTSL5, ADRA1A, AFF2, AHNAK2, AKAP11, AKAP4, AKAP9, ALG11, ALK, AMT, ANK2, ANK3, ANKRD18B, ANKRD23, ANLN, AOC2, AP1G2, AP3D1, APCDD1L, APP,
ARHGAP10, ARHGAP32, ARHGEF16, ARL16, ARMCX4, ART1, ATM, ATOH1, ATP13A5, ATP1A3, ATRNL1, B3GNT5, BDP1, BEGAIN, BLTP2, BMP15, BRI3, BZW1, CACFD1, CARMIL3, CARS1, CAT, CBFA2T3, CCDC191, CCDC39,
CCDC74A, CCDC82, CCHCR1, CCT4, CD5, CD79B, CDAN1, CDC16, CDC23, CDCA8, CDCP2, CDH23, CEP170B, CEP72, CEP85, CEP89, CFAP46, CFTR, CHD7, CHRNG, CIMIP2B, CLCNKB, COL4A5, COPA, CPA1,
CPN2, CR2, CRB1, CRCP, CSF1, CSMD3, CYP1A1, DCAF4L2, DDX18, DHH, DHX8, DNMBP, DSP, DVL3, E2F8, EDIL3, ELF3, ELL, EP300, EP400, EPB41L3, EPHA4, EXTL3, FANCA, FAT2,
FBXO44, FES, FGF1, FILIP1, FLT1, FMOD, G2E3, GABRA1, GFM1, GGT1, GNS, GOLGA8J, GPBAR1, GPC2, GPC4, GPR139, GRIN2B, GRIP2, GULP1, H2AC8, H2BC10, H2BC3, HDAC9, HEATR6, HEPH,
HERC6, HIF3A, HIPK3, HLA-B, HOXB1, HSPG2, HYAL2, IDI2, IGFBP4, IL16, IP6K3, IRF1, ITIH4, ITPR2, ITPRIPL1, KANK3, KAT2A, KCNG2, KCNMB1, KCNT2, KDM4C, KHDRBS1, KIAA1671, KIF20B, KIF21B,
KIFC1, KMT2D, KRABD3, KRTAP4-12, KRTAP5-1, KSR1, LBP, LCN9, LDHAL6B, LEKR1, LEO1, LEPROT, LHFPL1, LMF1, LPCAT2, LRRIQ1, LTBP4, MACC1, MANSC1, MAP3K15, MAPK6, MAPK8IP1, MAST4, MCM9, MDC1,
MEP1A, MGAT5B, MICU3, MLPH, MRPS5, MSTO1, MTMR8, MUC19, MYLK, MYO1F, MYO5B, N4BP2L1, NAB2, NDUFA12, NECAB2, NELFA, NFE2L3, NHS, NISCH, NOMO1, NR1H2, NRG3, NT5C1A, NUP62, NXPH4,
OBSCN, OPLAH, OVGP1, PABPC5, PAGE1, PARD3B, PGC, PHF14, PHRF1, PKD1L1, PKN1, PLAAT4, PLB1, PLEKHA4, PLTP, PNLIPRP1, PNMA8A, POGZ, POLN, POLRMT, PPAN, PPAN-P2RY11, PRB4, PRKN, PRPS1L1,
PRSS3, PSIP1, PSRC1, PTPN13, PTPN14, PUM3, PWP2, RAB20, RAB35, RASA3, RECQL4, RNF181, RNF31, RP1L1, RPS6KA2, RTL9, RXRA, SAGE1, SALL4, SCN2A, SEMA3C, SERPINB9, SETBP1, SETX, SGIP1,
SH2D5, SHD, SHROOM3, SIDT2, SLC13A4, SLC23A1, SLC25A36, SLC26A3, SLC2A9, SLC35F3, SLC37A4, SLC5A6, SLC6A14, SLC6A3, SLC8A3, SLIT3, SLITRK1, SORBS2, SPAM1, SPINK5, SSX5, ST8SIA5, STIM2, STXBP4, SYNGR2,
SYNJ1, TAF2, TBC1D22A, TCF4, TEX10, TIE1, TLR9, TM7SF3, TMEM132C, TMEM165, TMEM41B, TMEM86A, TNC, TOP3A, TRAPPC10, TSPYL2, TTN, TUBB1, TUBB4B, TUT7, UBAP1, UBAP2L, UBXN6, UNC79, UNC93A,
URGCP, USP29, USP31, USP54, UTRN, VAV2, VNN1, WDFY4, WDR88, XKRX, ZDHHC13, ZNF208, ZNF212, ZNF451, ZNF554, ZNF560, ZNF597, ZNF624, ZNF84, ZSCAN21
